# urinary bladder cancer (part 1 of 2)

Organism: Homo sapiens
Source: Rat Genome Database disease ontology annotations
Evidence codes: EXP inferred from experiment; HEP high-throughput expression pattern; IAGP association of genotype and phenotype; IDA direct assay; IEP expression pattern; IMP mutant phenotype; ISO sequence orthology; ISS sequence or structural similarity; TAS traceable author statement

An urinary system cancer that results in malignant growth located in the urinary bladder.

Genes annotated directly (412):
- CCNG1: IEP PMID:27982046
- PLK1: IAGP from ClinVar; IMP PMID:15761500 | severity, IEP PMID:16837776
- TYMP: EXP from CTD PMID:11103787 | disease progression, IEP PMID:16937303
- GSTP1: EXP from CTD PMID:12500666; IAGP PMID:18544563; IAGP PMID:9111193; 1 more
- TERT: EXP from CTD PMID:19151717; IAGP from ClinVar; IAGP from ClinVar PMID:23348503; 1 more
- MTR: IAGP from ClinVar | susceptibility, IAGP PMID:19837268
- GGH: EXP from CTD PMID:19815704
- ABCD4: IAGP from ClinVar PMID:17576681
- CDC25B: IAGP from ClinVar | disease progression, IEP PMID:19383904
- KIT: IEP PMID:15502806
- IGFBP3: EXP from CTD PMID:21347663; IEP PMID:12544349
- FBXW8: EXP from CTD PMID:26039340
- NECTIN2: EXP from CTD PMID:29321541
- B4GALT1: IAGP from ClinVar PMID:28492532
- MDM2: severity, IEP PMID:27798881
- MIR100: EXP from CTD PMID:30026881
- MIR27A: EXP from CTD PMID:35764155
- ESPL1: EXP from CTD PMID:24121792; IAGP from ClinVar
- CXCL8: EXP from CTD PMID:22015448; IAGP from ClinVar
- XRCC1: IAGP from ClinVar | susceptibility, IAGP PMID:18272472; IAGP PMID:18765423
- GSTM1: EXP from CTD PMID:18505952; IAGP from ClinVar | susceptibility, IAGP PMID:18544563
- ANKS3: IAGP from ClinVar; IAGP from ClinVar PMID:25741868
- NME2: IEP PMID:7614395
- IFNB1: EXP from CTD PMID:2297754
- PTEN: IAGP from ClinVar; IAGP from ClinVar PMID:10866302; IAGP from ClinVar PMID:17576681; 2 more | disease progression, IEP PMID:18190825
- STAG2: EXP from CTD PMID:24121789; IAGP from ClinVar; IAGP from ClinVar PMID:28492532
- NME1: IEP PMID:7614395
- SLC16A1: IAGP from ClinVar PMID:25741868
- EOMES: EXP from CTD PMID:26039340
- RAF1: IAGP from ClinVar PMID:24033266
- GJB2: IAGP from ClinVar PMID:12792423
- KDM4A: IEP PMID:23603248
- PRSS3: EXP from CTD PMID:15987713
- MIR221: EXP from CTD PMID:35764155
- MLH1: disease progression, IEP PMID:15296997
- GSK3B (glycogen synthase kinase 3 beta): EXP from CTD PMID:36115647
- COG6: IAGP from ClinVar PMID:25741868
- TRPM4: IAGP from ClinVar; IAGP from ClinVar PMID:28492532
- RELA: ISO PMID:18089718 | disease progression, IEP PMID:18188593
- FERMT2: EXP from CTD PMID:21624607
- BPTF: EXP from CTD PMID:24121791; IAGP from ClinVar
- KDM4B: IAGP from ClinVar; IEP PMID:21930796
- MTHFR: EXP from CTD PMID:22747749 | susceptibility, IAGP PMID:19837268; IAGP PMID:20146887; IAGP PMID:22126575
- AKT1: EXP from CTD PMID:36115647 | disease progression, IEP PMID:18190825
- KMT2D: EXP from CTD PMID:24121791; IAGP from ClinVar
- LZTR1: IAGP from ClinVar; IAGP from ClinVar PMID:16199547
- OR8S1: EXP from CTD PMID:26039340
- POLE: IAGP from ClinVar; IAGP from ClinVar PMID:16199547
- UBE2I: IEP PMID:16407042
- PON1: EXP from CTD PMID:35764155
- PPARG: IAGP from ClinVar; ISO PMID:18712722
- BAX: IEP PMID:18452128
- CYP2C9: IAGP PMID:16985032
- RASSF1: EXP from CTD PMID:15987713; IDA PMID:18702824; TAS PMID:12222680
- MSH6: disease progression, IEP PMID:18254781
- DCHS1: IAGP from ClinVar PMID:25741868
- GSTT1: susceptibility, IAGP PMID:18544563
- COX10: IAGP from ClinVar PMID:28492532
- EPHB4: IAGP from ClinVar; IAGP from ClinVar PMID:25741868
- RAB27A: EXP from CTD PMID:34291859; IAGP from ClinVar
- CHD1L (chromodomain helicase DNA binding protein 1 like): IAGP from ClinVar PMID:28492532
- TNS2: IAGP from ClinVar PMID:28492532
- MMP1: IAGP PMID:17986285 | severity, IEP PMID:11705862
- LIG1: EXP from CTD PMID:8631603; IAGP from ClinVar
- STK4 (serine/threonine kinase 4): IAGP from ClinVar; IAGP from ClinVar PMID:28492532
- APOBEC3B: EXP from CTD PMID:23852168
- MIR33B: EXP from CTD PMID:30026881
- CCND3: disease progression, IEP PMID:16482499
- LRRC56: IAGP from ClinVar; IAGP from ClinVar PMID:16170316; IAGP from ClinVar PMID:25741868
- ZNF609 (zinc finger protein 609): EXP from CTD PMID:35567596
- TYMS: ISO PMID:18463958
- CHEK2: susceptibility, IAGP PMID:17918154 | treatment, ISO PMID:21396995
- IGSF21: EXP from CTD PMID:26039340
- ALOX12: IEP PMID:14532840
- BFSP1: IAGP from ClinVar; IAGP from ClinVar PMID:28492532
- WNT7B: IEP PMID:9461004
- WNK1 (WNK lysine deficient protein kinase 1): IAGP from ClinVar; IAGP from ClinVar PMID:25741868
- ERCC4: EXP from CTD PMID:20062074
- CASP3: disease progression, IEP PMID:17267327
- UGT2B7: EXP from CTD PMID:15615884
- MIR93: EXP from CTD PMID:35764155
- NDUFS2: IAGP from ClinVar; IAGP from ClinVar PMID:17576681
- FASLG: susceptibility, IAGP PMID:16538171
- EZH2: IAGP from ClinVar; IEP PMID:21539681
- NECTIN1: IAGP from ClinVar PMID:10932188
- HIF1A: EXP from CTD PMID:36115647
- MMP9: EXP from CTD PMID:30548095; IEP PMID:17466450
- PTPN13: IAGP from ClinVar; IAGP from ClinVar PMID:25741868
- AMACR: severity, IDA PMID:18648853
- PTCH1: IAGP from ClinVar PMID:25741868
- JAK2: EXP from CTD PMID:36115647
- SRSF9: IAGP from ClinVar; IEP PMID:22178073
- BAP1: EXP from CTD PMID:25231345; IAGP from ClinVar PMID:16199547
- PDE1A: IAGP from ClinVar PMID:25741868
- DNMT1 (DNA methyltransferase 1): IAGP from ClinVar; IEP PMID:14634451
- SLC11A1 (solute carrier family 11 member 1): disease progression, IAGP PMID:16516037
- MIR4324: EXP from CTD PMID:30026881
- EP300: EXP from CTD PMID:21822268; IAGP from ClinVar
- S100A9: IEP PMID:17970044
- PRDM2: EXP from CTD PMID:26039340
- YJEFN3 (YjeF N-terminal domain containing 3): EXP from CTD PMID:26039340
- SGSH: IAGP from ClinVar; IAGP from ClinVar PMID:25741868
- TCTN1: IAGP from ClinVar PMID:16199547
- SFN: disease progression, IEP PMID:17645415
- RAB27B: EXP from CTD PMID:34291859
- MIR193B: EXP from CTD PMID:35764155
- ETFB: IAGP from ClinVar PMID:25741868
- CFH: IAGP from ClinVar PMID:25741868
- MSH2: IAGP from ClinVar; IAGP PMID:18389386; IAGP PMID:22883484; 3 more | disease progression, IEP PMID:18254781
- KLF5: EXP from CTD PMID:27514407; IAGP from ClinVar
- SOX4 (SRY-box transcription factor 4): IDA PMID:16585165
- IFNG: IEP PMID:22906662 | treatment, ISO PMID:11219496
- ACHE: EXP from CTD PMID:29644616
- CDC25A (cell division cycle 25A): IDA PMID:17145867
- NCSTN: IAGP from ClinVar; ISS from MouseDO
- IFNA2: EXP from CTD PMID:17172406
- MMP2: EXP from CTD PMID:30548095; IEP PMID:17466450
- NOS3 (nitric oxide synthase 3): IEP PMID:10475345
- LOXL1: EXP from CTD PMID:17456585
- PSCA: EXP from CTD PMID:19648920
- KRT5: ISO PMID:7507402
- DPYD: IAGP from ClinVar PMID:10071185
- MIR29C (microRNA 29c): EXP from CTD PMID:30026881
- HMGN5 (high mobility group nucleosome binding domain 5): EXP from CTD PMID:22109888
- BIRC5: ISO PMID:18089718 | disease progression, IEP PMID:17905101
- ERBB4: disease progression, IEP PMID:16685269; IEP PMID:18006009
- TACC3: EXP from CTD PMID:24121792; IAGP from ClinVar
- SPP1: IEP PMID:21483670
- VLDLR: IAGP from ClinVar; IAGP from ClinVar PMID:25741868
- F2 (coagulation factor II, thrombin): severity, IEP PMID:22236518
- FGF1: IMP PMID:11908679
- SMC1A: EXP from CTD PMID:24121791
- VWA3A: EXP from CTD PMID:26039340
- NAT1: EXP from CTD PMID:16003747
- ANKFY1: EXP from CTD PMID:26039340; IAGP from ClinVar
- TRPV1: EXP from CTD PMID:19502594; IAGP from ClinVar
- VEGFD: disease progression, IEP PMID:17970053
- AMFR: EXP from CTD PMID:9241080; IAGP from ClinVar
- MIR34B: EXP from CTD PMID:30026881
- S100B: IEP PMID:17970044
- TSEN54: IAGP from ClinVar; IAGP from ClinVar PMID:25741868
- FASN: IAGP from ClinVar; IAGP from ClinVar PMID:28492532
- CD40LG: treatment, ISO PMID:16361570
- TFRC: EXP from CTD PMID:16904380; IAGP from ClinVar
- MT-ND2: IAGP PMID:15254717
- TLR2: IAGP PMID:23142523
- KMT2C (lysine methyltransferase 2C): EXP from CTD PMID:21822268; IAGP from ClinVar
- DARS2: IAGP from ClinVar PMID:25741868
- AMPD2: IAGP from ClinVar; IAGP from ClinVar PMID:25741868
- INVS: IAGP from ClinVar PMID:25741868
- RETN: IAGP from ClinVar; IEP PMID:18373357
- CYP1A1: IAGP PMID:18979064; IEP PMID:21990318
- ELMOD3: IAGP from ClinVar PMID:25741868
- LAMA2: EXP from CTD PMID:26039340; IAGP from ClinVar
- TP53: EXP from CTD PMID:12376482; IAGP from ClinVar; IAGP from ClinVar PMID:10411893; 4 more | disease progression, IEP PMID:18208803
- S100A8: IEP PMID:17970044
- TGFBR1: IAGP from ClinVar; IAGP from ClinVar PMID:25741868; IMP PMID:9363992
- ENO2: EXP from CTD PMID:22613180; IAGP from ClinVar; IEP PMID:17951193
- PTGS2 (prostaglandin-endoperoxide synthase 2): EXP from CTD PMID:10582676; ISO PMID:18222600 | disease progression, IEP PMID:21255800 | susceptibility, IAGP PMID:18381966
- SOCS1: IDA PMID:17522834 | disease progression, IDA PMID:16242928
- MUC5B: IAGP PMID:19191526
- POLD1: IAGP from ClinVar; IAGP from ClinVar PMID:23263490; IAGP from ClinVar PMID:28492532
- SULT1A1: IAGP PMID:14643027
- RAB23: IAGP from ClinVar PMID:25741868
- KMT2B: IAGP from ClinVar; IAGP from ClinVar PMID:25741868
- MT3: EXP from CTD PMID:16854967
- SLC37A4: IAGP from ClinVar PMID:22899091
- RPGRIP1L: IAGP from ClinVar; IAGP from ClinVar PMID:17576681
- ABCB6: IAGP from ClinVar PMID:28492532
- MT-ATP8: IAGP PMID:15254717
- ATM (ATM serine/threonine kinase): EXP from CTD PMID:24121791; IAGP from ClinVar; IAGP from ClinVar PMID:12815592; 3 more
- NCOR1: EXP from CTD PMID:21822268; IAGP from ClinVar
- SMC1B: EXP from CTD PMID:24121791; IAGP from ClinVar
- ANPEP: EXP from CTD PMID:26039340
- FN1: IEP PMID:20012564
- AGPAT2: IAGP from ClinVar PMID:12765973
- CAT: EXP from CTD PMID:35764155; IAGP from ClinVar
- CYP17A1: EXP from CTD PMID:35764155
- DAPK1: IAGP from ClinVar; IDA PMID:12124340
- ISL1: EXP from CTD PMID:26332997
- TNNI2: IAGP from ClinVar PMID:25741868
- RB1: EXP from CTD; IAGP from ClinVar; IAGP from OMIM; 10 more | disease progression, IEP PMID:17026804
- NEDD4: IAGP from ClinVar; TAS PMID:17726579
- SBDS: IAGP from ClinVar PMID:12496757
- APEX1: susceptibility, IAGP PMID:19041121
- AXIN1: susceptibility, IAGP PMID:31143301
- NCAN: EXP from CTD PMID:26039340
- KARS1: IAGP from ClinVar; IAGP from ClinVar PMID:28492532
- CD44 (CD44 molecule (IN blood group)): IEP PMID:16321281
- CHD2: IAGP from ClinVar PMID:28492532
- AQP3: EXP from CTD PMID:22306368; IAGP from ClinVar
- CALHM1: EXP from CTD PMID:26039340
- MYC: EXP from CTD PMID:2228319; ISO PMID:22028816 | disease progression, IEP PMID:20939013 | susceptibility, IAGP PMID:23284801
- EGFR: EXP from CTD PMID:11723127; IAGP from ClinVar | disease progression, IEP PMID:16685269; IEP PMID:18006009
- TBC1D24: IAGP from ClinVar PMID:24033266
- TOP2A: disease progression, IEP PMID:19913893
- ASAP1: EXP from CTD PMID:26039340; IAGP from ClinVar
- HRAS: EXP from CTD PMID:15958052; IAGP from OMIM; IAGP PMID:16818665 | disease progression, IEP PMID:19762144
- CACNA1E: IAGP from ClinVar PMID:25741868
- NAT2: EXP from CTD PMID:10022756 | susceptibility, IAGP PMID:16327307
- IGFBP5: EXP from CTD PMID:26039340
- EMC10: IAGP from ClinVar PMID:25741868
- MAP2K4: IAGP PMID:15665277
- KCNJ12: EXP from CTD PMID:34755307
- LOXL4: EXP from CTD PMID:17456585
- CYP1B1: IEP PMID:21990318
- RALGPS1 (Ral GEF with PH domain and SH3 binding motif 1): EXP from CTD PMID:26039340; IAGP from ClinVar
- TLR4: treatment, ISO PMID:19788935
- SOX2: EXP from CTD PMID:29396848
- RUNX3 (RUNX family transcription factor 3): IAGP PMID:16230397
- PIGT (phosphatidylinositol glycan anchor biosynthesis class T): IAGP from ClinVar PMID:25741868; IAGP from ClinVar PMID:28492532
- ANKK1: IAGP from ClinVar PMID:25741868
- MPO: EXP from CTD PMID:14729580
- CYP4B1: EXP from CTD PMID:18713828; IAGP from ClinVar
- VHL: ISO PMID:19399409
- ARHGEF15: IAGP from ClinVar PMID:28492532
- KRAS: EXP from CTD PMID:29644616; IAGP from ClinVar; IAGP from OMIM; 5 more
- BCL2L1: disease progression, IEP PMID:18342927
- OGDH: IAGP from ClinVar; IAGP from ClinVar PMID:28492532
- UBA1 (ubiquitin like modifier activating enzyme 1): IAGP from ClinVar PMID:25741868
- TBX6: IAGP from ClinVar PMID:28492532
- TERC: IEP PMID:17644139 | disease progression, IEP PMID:16104909
- IL2: EXP from CTD PMID:1949363 | treatment, IDA PMID:3262172
- COL4A2: IAGP from ClinVar PMID:22209247
- SLC19A1: EXP from CTD PMID:21760912; IAGP from ClinVar
- HSPA1A: treatment, IMP PMID:19914824
- VEGFA: IEP PMID:22895562
- IGF1: EXP from CTD PMID:19415693
- HDAC4: EXP from CTD PMID:21507255; IAGP from ClinVar
- MOCS2: IAGP from ClinVar PMID:28492532
- E2F1: disease progression, IEP PMID:20421545
- HSPG2: IAGP from ClinVar; IAGP from ClinVar PMID:11279527
- BMPER: IAGP from ClinVar PMID:28492532
- SERPING1: IAGP from ClinVar PMID:17576681
- APP: IAGP from ClinVar; IAGP from ClinVar PMID:28492532
- SPARC: IEP PMID:17149610 | disease progression, IEP PMID:11696817
- XDH: IDA PMID:20087949
- TSC1: IAGP from ClinVar; IAGP from ClinVar PMID:10227394; IAGP from ClinVar PMID:24033266; 1 more
- CREBBP: EXP from CTD PMID:21822268; IAGP from ClinVar; IAGP from ClinVar PMID:16199547; 1 more
- NEK9 (NIMA related kinase 9): IAGP from ClinVar; IAGP from ClinVar PMID:16199547
- AGO3: IAGP from ClinVar PMID:28492532
- CA9: disease progression, IEP PMID:14520462
- INPP4B: EXP from CTD PMID:29415082
- CLPTM1L: EXP from CTD PMID:19151717
- KDR: IMP PMID:12215294 | severity, IEP PMID:12940780
- FANCA: EXP from CTD PMID:24121791; IAGP from ClinVar; IAGP PMID:19237606
- CASP9 (caspase 9): disease progression, IAGP PMID:19252927 | susceptibility, IAGP PMID:19412632
- ACE: IAGP from ClinVar PMID:25741868
- LRBA: IAGP from ClinVar; IAGP from ClinVar PMID:17576681
- CYB5R3: IAGP from ClinVar PMID:25741868
- GPX1: EXP from CTD PMID:15247771
- FGF2 (fibroblast growth factor 2): IMP PMID:11908679
- ATP5F1D: EXP from CTD PMID:26039340
- H19: IAGP PMID:11726548; IAGP PMID:18262338; IMP PMID:18950807; 1 more
- IL1B: disease progression, IEP PMID:21308147
- CDK4: IAGP from ClinVar; ISO PMID:16896691 | disease progression, IAGP PMID:11971182
- ERBB2: EXP from CTD PMID:34291863; IAGP from ClinVar; IAGP from ClinVar PMID:25994018; 1 more | disease progression, IEP PMID:16685269
- ANG: IEP PMID:15329320; IEP PMID:15912517
- JUP: IAGP from ClinVar | disease progression, IEP PMID:17363521; ISO PMID:11585741 | severity, IEP PMID:9783980
- PABPC1 (poly(A) binding protein cytoplasmic 1): EXP from CTD PMID:25783786; IAGP from ClinVar
- COMT: IEP PMID:15596044
- CHD7: IAGP from ClinVar; IAGP from ClinVar PMID:24033266
- VWA1 (von Willebrand factor A domain containing 1): IAGP from ClinVar PMID:25741868
- SMAD2: IAGP from ClinVar; ISO PMID:15548366
- MT1A: EXP from CTD PMID:16565513
- NQO1 (NAD(P)H quinone dehydrogenase 1): EXP from CTD PMID:8631603 | treatment, ISO PMID:21213404
- UBR4: IAGP from ClinVar; IAGP from ClinVar PMID:25741868
- CDKN2A: EXP from CTD PMID:12973940; IAGP PMID:15897688; IDA PMID:17119258; 1 more
- CDKN1B: disease progression, IEP PMID:18334837 | susceptibility, ISO PMID:18027869
- THBS1: severity, IEP PMID:20299037
- CEP104: IAGP from ClinVar; IAGP from ClinVar PMID:25741868
- CDK1: IMP PMID:17145867
- VEGFC (vascular endothelial growth factor C): disease progression, IEP PMID:17094484
- ERCC2: EXP from CTD PMID:24121791; IAGP from ClinVar; IAGP from ClinVar PMID:11335038; 1 more | disease progression, IAGP PMID:25316812
- MGMT: susceptibility, IAGP PMID:15885889
- SIAE: IAGP from ClinVar PMID:28492532
- SPINK1: disease progression, IEP PMID:16327984
- CTNNA1: IAGP from ClinVar | disease progression, IEP PMID:17760743
- RRM2: IAGP from ClinVar; IEP PMID:21139803
- MAP3K6: IAGP from ClinVar; IAGP from ClinVar PMID:25741868
- CSF3: EXP from CTD PMID:17515069
- MT2A: EXP from CTD PMID:16565513
- COL6A3 (collagen type VI alpha 3 chain): IAGP from ClinVar; IAGP from ClinVar PMID:28492532; IEP PMID:30066698
- PLAU (plasminogen activator, urokinase): IAGP PMID:16825821; IEP PMID:18336603 | treatment, ISO PMID:19010488
- FGFR3: EXP from CTD PMID:19855393; IAGP from ClinVar; IAGP from OMIM; 16 more | disease progression, IAGP PMID:18166262; IEP PMID:18072261 | severity, IAGP PMID:18231634
- ERBB3 (erb-b2 receptor tyrosine kinase 3): IAGP from ClinVar; IAGP from ClinVar PMID:23680147 | disease progression, IEP PMID:16685269
- GSTO2: EXP from CTD PMID:22306368
- MAGEA9: EXP from CTD PMID:17290406
- ESR2 (estrogen receptor 2): EXP from CTD PMID:16700038; IAGP from ClinVar | severity, IEP PMID:23612777
- CTSB (cathepsin B): IEP PMID:15183956
- DYSF: IAGP from ClinVar PMID:17576681
- HPS1: IAGP from ClinVar PMID:25741868
- EPHX1: disease progression, IAGP PMID:19252927
- BRCA1: IAGP from ClinVar PMID:11504767; IDA PMID:18094410
- TOR1AIP1: IAGP from ClinVar; IAGP from ClinVar PMID:25741868
- CDKN2B: disease progression, IAGP PMID:15590562; IAGP PMID:16624482
- ATP7B: IAGP from ClinVar; IAGP from ClinVar PMID:10447265
- BRCA2: IAGP from ClinVar; IAGP from ClinVar PMID:17924331; IAGP from ClinVar PMID:20104584
- HMGB3 (high mobility group box 3): EXP from CTD PMID:30639441
- ESR1: EXP from CTD PMID:16712894
- NRSN1: EXP from CTD PMID:26039340
- HK1: treatment, ISO PMID:23893687
- P3H1: IAGP from ClinVar; IAGP from ClinVar PMID:25741868
- PEX6: IAGP from ClinVar PMID:28492532
- MYH3: IAGP from ClinVar PMID:28492532
- FAS: EXP from CTD PMID:9070496 | susceptibility, IAGP PMID:16538171
- BCL2: EXP from CTD PMID:36115647; IDA PMID:18094410 | severity, IEP PMID:18342927
- PRUNE1: IAGP from ClinVar PMID:28492532
- NF1: IAGP from ClinVar; IAGP from ClinVar PMID:10712197; IAGP from ClinVar PMID:15146469
- C6: IAGP from ClinVar PMID:16199547
- PPP3CC: EXP from CTD PMID:29275364
- LOC110806263: IAGP from ClinVar PMID:20871597
- NOTCH1: IAGP from ClinVar; IAGP from ClinVar PMID:15472075
- CXCR2: IAGP PMID:19252927
- C2CD3: IAGP from ClinVar; IAGP from ClinVar PMID:24997988
- ASXL2: EXP from CTD PMID:24121791
- PMF1: disease progression, IDA PMID:19088041
- SOD1: EXP from CTD PMID:35764155; IAGP from ClinVar
- MT-CYB: IAGP PMID:18245469
- SOS1: IAGP from ClinVar; IAGP from ClinVar PMID:16199547
- MIR494: ameliorates, IMP PMID:36098468
- MTOR: EXP from CTD PMID:36115647; IAGP from ClinVar | treatment, ISO PMID:19261747
- RHOA: EXP from CTD PMID:19896475 | disease progression, IEP PMID:12855641
- GLYCTK: IAGP from ClinVar PMID:25741868
- MIR152: severity, IEP PMID:30015946
- MAPK15: EXP from CTD PMID:26039340
- POR: EXP from CTD PMID:8631603; IAGP from ClinVar
- FHIT: IDA PMID:11751381; IDA PMID:15154012; ISO PMID:15591090
- TNFRSF10A: IAGP PMID:16217763
- IL1RN: susceptibility, IAGP PMID:16698387; IAGP PMID:19489682
- SERPINE1: IDA PMID:19010488
- ALK: IAGP from ClinVar PMID:25741868
- SOD2: EXP from CTD PMID:14729580; IEP PMID:17974967
- MIR532: EXP from CTD PMID:30639441
- AURKA: IAGP from ClinVar | disease progression, IEP PMID:18485461
- RALBP1: IAGP from ClinVar; IEP PMID:17606711
- CDH13: IDA PMID:18094410
- SMAD4: IEP PMID:11783019
- TBX20: IAGP from ClinVar PMID:28492532
- CD9: IAGP from ClinVar | disease progression, IEP PMID:14534881
- MIR145: EXP from CTD PMID:30026881
- CYP19A1: ISO PMID:17406000
- CDH1: EXP from CTD PMID:17520682; IAGP from ClinVar; ISO PMID:17167984 | disease progression, IEP PMID:17760743
- MECR: IAGP from ClinVar; IAGP from ClinVar PMID:25741868; IAGP from ClinVar PMID:28492532
- POLB: EXP from CTD PMID:8631603; IAGP from ClinVar
- KDM6A: EXP from CTD PMID:21822268; IAGP from ClinVar; IAGP from ClinVar PMID:23076834
- HOXA9: EXP from CTD PMID:26332997
- GLI1: EXP from CTD PMID:20179202; IAGP from ClinVar
- AGRN: IAGP from ClinVar; IAGP from ClinVar PMID:25741868; IAGP from ClinVar PMID:28492532
- CC2D1A: IAGP from ClinVar; IAGP from ClinVar PMID:25741868
- MMP13: IEP PMID:11054671
- ARID1A: EXP from CTD PMID:21822268; IAGP from ClinVar; IAGP from ClinVar PMID:21163964; 2 more
- PMS2: IAGP from ClinVar | susceptibility, IAGP PMID:19692168
- GPD1: IAGP from ClinVar PMID:28492532
- SDHB (succinate dehydrogenase complex iron sulfur subunit B): IAGP from ClinVar PMID:17576681
- TFF1: IEP PMID:18283638
- ITPR1: IAGP from ClinVar; IAGP from ClinVar PMID:25741868
- PIP5K1A: EXP from CTD PMID:34755307; IAGP from ClinVar
- CAV1: severity, IEP PMID:12866378
- SLC12A7: EXP from CTD PMID:26039340
- CHD6: EXP from CTD PMID:21822268; IAGP from ClinVar
- TIMP3: IDA PMID:18082200
- SEC23A: IAGP from ClinVar PMID:25741868
- MIR132: EXP from CTD PMID:34755307
- SI: IAGP from ClinVar; IAGP from ClinVar PMID:16329100
- WIF1: disease progression, IDA PMID:18325051; IEP PMID:14517837
- AS3MT: EXP from CTD PMID:22747749
- KRT16: EXP from CTD PMID:20186695
- LBR: IAGP from ClinVar PMID:25741868
- MUC1: IEP PMID:10468735
- MAP2K7: HEP PMID:32601196
- MIR99A: EXP from CTD PMID:30026881
- LAMB1: IAGP from ClinVar; IAGP from ClinVar PMID:17576681
- CBX7: severity, IEP PMID:18984978
- TP63: disease progression, IEP PMID:19690775
- BCL11A: IAGP from ClinVar; IAGP from ClinVar PMID:25741868
- ATR: IAGP from ClinVar; IAGP from ClinVar PMID:15987455
- HMBS: IAGP from ClinVar; IEP PMID:16600798
- ICAM1: IEP PMID:7686390
- CDKN1A (cyclin dependent kinase inhibitor 1A): EXP from CTD PMID:18640142; IAGP from ClinVar; IAGP from ClinVar PMID:35101336
- CTNNB1: IAGP from ClinVar; IAGP from ClinVar PMID:10213482; IAGP from ClinVar PMID:10417756; 1 more | disease progression, IEP PMID:17175927
- CCNE1: EXP from CTD PMID:20972438; IAGP from ClinVar | disease progression, IEP PMID:18047954 | severity, IEP PMID:16739882
- PHB1: ISO PMID:8062216
- KMT2A: EXP from CTD PMID:21822268
- DUSP1: disease progression, IEP PMID:17690186
- ANXA2R: EXP from CTD PMID:26039340
- SRC: EXP from CTD PMID:11723127
- GSTZ1: EXP from CTD PMID:22306368; IAGP from ClinVar
- KIF11 (kinesin family member 11): IAGP from ClinVar; IAGP from ClinVar PMID:17576681
- OTOA: IAGP from ClinVar PMID:24033266
- EEF1E1: disease progression, IEP PMID:24917520
- CD82: IAGP from ClinVar; IEP PMID:17290345 | disease progression, IEP PMID:14706010
- PRKCA: disease progression, IEP PMID:15922420 | severity, IEP PMID:16008942
- TNF: EXP from CTD PMID:1674182
- PC: IAGP from ClinVar PMID:23973720
- KDM5B: IAGP from ClinVar; IEP PMID:20226085
- BIRC3: EXP from CTD PMID:12926068
- PSMB2: EXP from CTD PMID:26039340
- MIR186: EXP from CTD PMID:34291859
- MRE11: IAGP from ClinVar | susceptibility, IAGP PMID:18638378
- KISS1: IEP PMID:12547718
- LIPC: IAGP from ClinVar; IAGP from ClinVar PMID:28492532
- TIMP2: EXP from CTD PMID:30548095; IEP PMID:17466450 | disease progression, IEP PMID:17374529
- STAT3: EXP from CTD PMID:36115647
- TP73: IAGP from ClinVar | disease progression, IEP PMID:10383132
- FGFR2: IAGP PMID:10602477; IAGP PMID:16969861
- MKI67: IAGP from ClinVar; ISO PMID:20367636
- COL1A2: IAGP from ClinVar; IAGP from ClinVar PMID:11007540
- AREG: IAGP from ClinVar; ISO PMID:11133810 | disease progression, IEP PMID:11507076
- ATP5MC2: IDA PMID:26929985
- USP7: EXP from CTD PMID:26039340; IAGP from ClinVar
- CCND1: EXP from CTD PMID:36115647; IAGP from ClinVar; IEP PMID:12372886

Genes annotated directly: IAGP from ClinVar (4446):
A2ML1 AAAS AADAT AAMP AAR2 AASS AATF ABAT ABCA13 ABCA2 ABCA3 ABCA4 ABCA6 ABCA7 ABCA8 ABCA9 ABCB7 ABCB8 ABCB9 ABCC1 ABCC10 ABCC11 ABCC12 ABCC3 ABCC5
ABCD2 ABCE1 ABCF1 ABCF3 ABCG1 ABCG2 ABHD12 ABHD16A ABHD18 ABHD3 ABHD4 ABI1 ABI3BP ABO ABR ABRACL ABTB1 ABTB2 ACAA2 ACACA ACACB ACAD10 ACAD9 ACADVL ACAN
ACAP1 ACAP3 ACBD4 ACCS ACIN1 ACKR5 ACLY ACO1 ACOT13 ACOT7 ACOT8 ACOX2 ACOX3 ACP1 ACP6 ACR ACRBP ACSF2 ACSF3 ACSL3 ACSS2 ACSS3 ACTB ACTG1 ACTN1
ACTR10 ACTR1A ACTR1B ACTR8 ACTRT3 ACVR1C ACVRL1 ADAM12 ADAM19 ADAM23 ADAM9 ADAMTS1 ADAMTS10 ADAMTS15 ADAMTS7 ADAMTS9 ADAMTSL1 ADAMTSL3 ADAP2 ADAR ADAT1 ADCK1 ADCK2 ADCY10 ADCY2
ADCY3 ADCY6 ADD1 ADD3 ADGRA2 ADGRA3 ADGRB3 ADGRE3 ADGRF3 ADGRG1 ADGRG2 ADGRL2 ADGRL4 ADGRV1 ADIPOR1 ADISSP ADK ADORA1 ADRA1D ADRM1 ADSL ADSS2 ADTRP AFAP1 AFAP1L1
AFAP1L2 AFDN AFG1L AFG2A AFG2B AFMID AGAP1 AGAP3 AGBL2 AGBL5 AGER AGFG1 AGFG2 AGL AGO2 AGTPBP1 AGTRAP AHCTF1 AHDC1 AHI1 AHNAK2 AIFM3 AIMP1 AJUBA AK4
AK9 AKAP1 AKAP10 AKAP11 AKAP13 AKAP7 AKAP8 AKAP9 AKR1B1 AKR1B10 AKR1E2 AKR7L AKT1S1 AKT2 ALAS1 ALCAM ALDH1L2 ALDH8A1 ALDH9A1 ALG10B ALMS1 ALOX5 ALPK1 ALPP ALS2CL
AMBRA1 AMD1 AMOT AMOTL1 AMPH AMY2B ANAPC1 ANAPC11 ANAPC2 ANAPC5 ANAPC7 ANK1 ANK3 ANKAR ANKFN1 ANKLE1 ANKLE2 ANKMY1 ANKRD11 ANKRD17 ANKRD22 ANKRD30BL ANKRD36 ANKRD40 ANKRD52
ANKRD54 ANKS1A ANLN ANO1 ANO10 ANO2 ANO8 ANXA1 ANXA3 ANXA4 ANXA5 ANXA7 ANXA9 AOPEP AP1B1 AP1M1 AP1M2 AP2A1 AP2B1 AP3B1 APBA1 APBA3 APBB1 APBB2 API5
APIP APLF APLN APOLD1 APPL1 AQP7 AQR ARAP1 ARB2A AREL1 ARF3 ARF5 ARFGAP2 ARFGEF2 ARFIP2 ARFRP1 ARGLU1 ARHGAP1 ARHGAP10 ARHGAP12 ARHGAP15 ARHGAP21 ARHGAP26 ARHGAP27 ARHGAP31
ARHGAP32 ARHGAP33 ARHGAP39 ARHGAP4 ARHGAP5 ARHGAP9 ARHGEF1 ARHGEF10 ARHGEF11 ARHGEF16 ARHGEF18 ARHGEF19 ARHGEF2 ARHGEF26 ARHGEF28 ARHGEF37 ARHGEF4 ARHGEF5 ARHGEF7 ARID1B ARID2 ARID3A ARID3B ARID4B ARL1
ARL6IP5 ARMC10 ARMC8 ARMH3 ARPC2 ARRB1 ARRB2 ARRDC3 ARV1 ARVCF ASAP2 ASB1 ASB13 ASB7 ASB8 ASCC1 ASCC3 ASH1L ASPH ASPM ASPSCR1 ASTN1 ATAD1 ATAD2 ATAD3A
ATAD3B ATF6 ATF6B ATF7IP2 ATG10 ATG13 ATG16L1 ATG16L2 ATG2A ATG3 ATG4B ATG5 ATG7 ATG9A ATL1 ATP10B ATP10D ATP11B ATP13A1 ATP13A2 ATP13A4 ATP1A4 ATP23 ATP2A2 ATP2B1
ATP2C1 ATP2C2 ATP4A ATP5F1A ATP5IF1 ATP5MK ATP5PF ATP5PO ATP6V0A1 ATP6V0A2 ATP6V0A4 ATP6V0B ATP6V0D1 ATP6V1C2 ATP6V1F ATP8B2 ATP9A ATP9B ATPAF2 ATRN ATRX ATXN10 ATXN2 ATXN3 ATXN7L2
ATXN7L3 AUH AUP1 AURKC AUTS2 AVIL AXL AZGP1 B3GAT2 B3GLCT B3GNT4 B4GALNT3 BABAM1 BABAM2 BAG3 BAG6 BAHCC1 BAIAP2L2 BANK1 BANP BARX2 BAZ1A BAZ1B BAZ2A BBC3
BBS2 BBS4 BBS9 BCAM BCAP31 BCAS2 BCKDK BCL2L12 BCL2L14 BCL3 BCL7A BCL7B BCLAF1 BCORL1 BCR BDH1 BDH2 BDKRB2 BDP1 BEND2 BEND6 BEND7 BEST1 BET1 BET1L
BGN BICD2 BICRAL BIN1 BIN2 BIRC2 BIRC6 BLCAP BLM BLOC1S2 BLTP2 BLTP3A BLTP3B BLVRA BLZF1 BMAL1 BMP1 BMP2K BMP6 BMP7 BMP8A BMS1 BNIP1 BOC BOD1
BOD1L1 BORA BORCS5 BPHL BPIFA1 BPNT1 BRAF BRD1 BRD10 BRD2 BRD7 BRD8 BRI3BP BRSK1 BRWD1 BSG BTAF1 BTBD1 BTBD16 BTN3A1 BTN3A3 BTRC BUB1 BUB1B BUD13

Identifier: DOID:11054
Synonyms: bladder cancer; bladder cancers; cancer of bladder; cancer of the bladder; malignant tumor of urinary bladder; tumor of the bladder
Parent terms: is a urinary system cancer; is a Urinary Bladder Neoplasm
Child terms with annotated genes: bladder carcinoma (11)
